Organism: Homo sapiens
Source: Harmonizome dataset CTD Gene-Chemical Interactions
Set type: chemical
Association: gene-chemical associations by manual literature curation
Measurement: association by literature curation

Genes (5):
ADRA1A, HTR1A, HTR1B, HTR2A, HTR7

Gene set: Methiothepin
A dibenzothiepine that is 10,11-dihydrodibenzo[b,f]thiepine bearing additional methylthio and 4-methylpiperazin-1-yl substituents at positions 8 and 10 respectively. Potent 5-HT2 antagonist, also active as 5-HT1 antagonist. Differentiates 5-HT1D sub-types. Also displays affinity for rodent 5-HT5B, 5-HT5A, 5-HT7 and 5-HT6 receptors (pK1 values are 6.6, 7.0, 8.4 and 8.7 respectively). (Chemical Entities of Biological Interest Ontology, CHEBI_64203)
Link: http://ctdbase.org/detail.go?type=chem&acc=D008719
